microRNA set: Pbx2
Species: Mus musculus
Database: miEAA, NPInter mature

microRNAs (8):
- mmu-miR-133c
- mmu-miR-151-3p
- mmu-miR-184-3p
- mmu-miR-186-5p
- mmu-miR-29b-3p
- mmu-miR-29c-3p
- mmu-miR-338-3p
- mmu-miR-3473a
